GO term: carbohydrate response element binding
Species: Mus musculus
Database: Gene Ontology annotations
Description: Binding to a carbohydrate response element (ChoRE) found in the promoters of genes whose expression is regulated in response to carbohydrates, such as the triglyceride synthesis genes.
Identifier: GO:0035538
Synonyms: ChoRE binding
Parent terms: is a RNA polymerase II cis-regulatory region sequence-specific DNA binding
Aspect: molecular function
Evidence codes: TAS traceable author statement

Genes annotated directly (1):
- Mlxipl (MLX interacting protein-like): enables, TAS PMID:18591247
